Transcription factor: ZFPM1 (zinc finger protein, FOG family member 1)
Species: Homo sapiens
Database: ChEA3, GTEx co-expression library
Content: the 300 genes whose expression follows the factor's most closely across GTEx samples

Co-expressed genes (300):
FOXA3, FOXA2, PGAP6, MAP3K21, STARD10, TMEM97, AKR7A3, LINC00261, TMUB1, PALM3, ERO1B, SLC43A1, OGFOD2, HNF1A-AS1, SPINK1, FKBP11, TRIM50, TPST2, MOGS, SIDT2, SRPRB, DCAF11, ERICH5, ERP29, TESC,
SLC38A5, DERL2, SRPRA, ELAPOR1, ONECUT1, FAM3B, TRABD, TMED6, TECPR1, SYVN1, LSR, HPN, PDIA2, SERPINA4, SSR4, CHID1, JTB, PRDX4, SGSM3, IQGAP2, EPN1, SERP1, MNX1-AS2, PLPP5, KIRREL2,
HOMER2, SCLY, PLPP6, ARSL, PHETA1, SLC39A5, ARSD, KLHDC4, MUC6, GFUS, RBPJL, COASY, PDX1, SPAG4, SLC38A10, TAF10, RHOXF1P1, POLL, KLK1, TIMCC, UNC5CL, CEL, TSEN54, IFT20, DAP,
AKR7L, DUS1L, DPM2, LINC02532, CPB1, CELA3A, TPRN, RETREG3, P4HB, LINC00339, SMPDL3B, SERPINI2, ERN1, CTRL, CLPTM1L, CHCHD5, SYCN, YIPF3, CTRB1, SIL1, ERP27, NR5A2, ZNF524, MNX1, SEC61B,
ICA1, FAM174B, PRSS3, ZSCAN2, PLA2G1B, ABHD2, SPCS1, SPSB4, PRSS1, BHLHA15, CACFD1, ATF7IP2, SCTR, CPA1, CPA2, LARP1B, CAPN15, LMNTD2, MTG1, CELA3B, LMAN2, FBRSL1, NOSIP, CTRC, ALG1,
SSR2, LMF2, TUT1, LINC00543, AQP12B, RRBP1, PNLIPRP1, TMED11P, CLPS, HNF1A, RAP1GAP2, IL22RA1, HSD17B8, SLC67A2, CELA2A, TENT5C, FANCF, PEX16, XPNPEP1, HM13, PRSS16, PTF1A, CELP, COMTD1, FUT1,
B4GALT7, TRMT2A, AUP1, BET1L, CELA2B, TEX11, STK16, CIB1, SEC16A, GPRC5C, GFI1, SIGIRR, POLR1D, LINC01942, TMED9, PGCKA1, XYLT2, RFX6, NPRL2, SND1, GATM, FBXW12, CNNM3, PLEKHJ1, CRACR2B,
TBC1D30, GCAT, UBE2R2-AS1, ZNF787, CCNO, BAIAP2L1, GUCA1C, CTRB2, ALG2, CYSTM1, SLC25A45, LFNG, PRELID1, CTNS, LINC01829, CFTR, SSBP2, CMTM8, SARDH, GMPPA, LHFPL5, SEC61A1, A4GNT, SEL1L, CA9,
SH3YL1, TAOK1, VSIG1, MNX1-AS1, NR0B2, EPB41L4B, INS, ANXA10, MED16, GNMT, PAFAH2, KRTCAP3, ANKRD62, PWWP2B, MBOAT4, AMY2B, RASSF7, CBS, FAM174C, ERLN, PYCR1, PNLIP, YDJC, CNPY3, TP53INP1,
GP2, TMEM258, RAB17, PHKA2, XBP1, SLC9A4, SLC33A1, MCIDAS, ACTR3C, TRIM74, SRP54, PSMD6, GGT1, SLC37A4, AQP12A, MYDGF, PSD4, ACP2, TMEM238, SLC66A1, PGGHG, SLC50A1, GSTA2, PLIN5, ARFIP2,
LLGL2, TOR2A, RPH3AL, NCLN, LINC00365, YIPF2, ACAD10, COPE, ARSA, DNAJB9, SMCO4, ZDHHC12, ZNF444, TMEM86B, SEC23B, DDOST, STX5, CCKBR, DNMT3B, IL32, PXMP2, PKHD1, SARS2, ACSF3, SELENOO,
CRELD2, DALRD3, VPS51, TRIM27, ANXA4, PBLD, FBXL8, MKNK1, DHRS12, GATA6-AS1, PGC, ANGEL1, AMY2A, B4GALT3, GLP1R, PCNP, MTRF1, MUC1, PCNX3, ALG5, GMNN, NR2F6, KIAA0319L, ARRDC1, CTSE
